GO0004675 transmembrane receptor protein serine threonine kinase activity
Rattus norvegicus, miEAA, miRWalk GO mature

microRNAs (8):
rno-miR-30c-5p, rno-miR-130a-3p, rno-miR-290, rno-miR-30e-5p, rno-miR-494-3p, rno-miR-30a-5p, rno-miR-382-5p, rno-miR-30b-5p
